GO term: regulation of hemopoiesis
Species: Danio rerio
Database: Gene Ontology annotations
Description: Any process that modulates the frequency, rate or extent of hemopoiesis.
Identifier: GO:1903706
Synonyms: regulation of blood cell biosynthesis; regulation of blood cell formation; regulation of haemopoiesis; regulation of hematopoiesis
Parent terms: is a regulation of immune system process; is a regulation of cell development; is a regulation of multicellular organismal development
Regulates: regulates hemopoiesis
Child terms with annotated genes: regulation of myeloid cell differentiation (30); regulation of leukocyte differentiation (35); negative regulation of hemopoiesis (10); positive regulation of hemopoiesis (8); regulation of osteoclast development (3)
Aspect: biological process
Evidence codes: IMP mutant phenotype

Genes annotated directly (3):
- kdm1a (lysine demethylase 1a): acts upstream of or within, IMP PMID:26512114
- nipblb (NIPBL cohesin loading factor b): acts upstream of or within, IMP PMID:32323916
- zmiz1a (zinc finger, MIZ-type containing 1a): acts upstream of or within, IMP PMID:34453946

Further genes annotated to more specific terms (49):
- cdk9 (cyclin dependent kinase 9)
- tmem64 (transmembrane protein 64)
- nfam1 (NFAT activating protein with ITAM motif 1)
- brd4 (bromodomain containing 4)
- irf2bp2b (interferon regulatory factor 2 binding protein 2b)
- asxl1 (ASXL transcriptional regulator 1)
- myb (MYB proto-oncogene, transcription factor)
- irf4a (interferon regulatory factor 4a)
- mettl3 (methyltransferase like 3)
- spi1a (Spi-1 proto-oncogene a)
- gpr65 (G protein-coupled receptor 65)
- fbxw7 (F-box and WD repeat domain containing 7)
- loxl3b (lysyl oxidase like 3b)
- med12 (mediator complex subunit 12)
- ambra1a (autophagy and beclin 1 regulator 1a)
- mturn (maturin, neural progenitor differentiation regulator homolog (Xenopus))
- nfe2 (nuclear factor, erythroid 2)
- klf1 (KLF transcription factor 1)
- cebp1 (CCAAT/enhancer binding protein (C/EBP) 1)
- qkia (QKI, KH domain containing, RNA binding a)
- epoa (erythropoietin a)
- ddx46 (DEAD-box helicase 46)
- ptpn6 (protein tyrosine phosphatase non-receptor type 6)
- sh3rf1 (SH3 domain containing ring finger 1)
- smyd5 (SMYD family member 5)
- opa1 (OPA1 mitochondrial dynamin like GTPase)
- gpr137ba (G protein-coupled receptor 137Ba)
- p4htmb (prolyl 4-hydroxylase, transmembrane b)
- med14 (mediator complex subunit 14)
- phf6 (PHD finger protein 6)
- tmem178a (transmembrane protein 178a)
- kat2a (lysine acetyltransferase 2A)
- nelfa (negative elongation factor complex member A)
- runx1 (RUNX family transcription factor 1)
- cyria (CYFIP related Rac1 interactor A)
- csf3a (colony stimulating factor 3 (granulocyte) a)
- ndrg1b (N-myc downstream regulated 1b)
- pithd1 (PITH (C-terminal proteasome-interacting domain of thioredoxin-like) domain containing 1)
- bcl6aa (BCL6 transcription repressor aa)
- stat5a (signal transducer and activator of transcription 5a)
- csf1ra (colony stimulating factor 1 receptor, a)
- loxl3a (lysyl oxidase like 3a)
- ambra1b (autophagy and beclin 1 regulator 1b)
- irf7 (interferon regulatory factor 7)
- spi1b (Spi-1 proto-oncogene b)
- qki2 (QKI, KH domain containing, RNA binding 2)
- rbm15 (RNA binding motif protein 15)
- csf1rb (colony stimulating factor 1 receptor, b)
- ezh2 (enhancer of zeste 2 polycomb repressive complex 2 subunit)
